cataract 17 multiple types
Xenopus laevis, Alliance of Genome Resources disease annotations

A cataract that has material basis in heterozygous or homozygous mutation in the beta-B1 crystallin gene (CRYBB1) on chromosome 22q12.

Identifier: DOID:0110270
Synonyms: CATARACT 17; CATARACT 17, MULTIPLE TYPES, WITH OR WITHOUT MICROCORNEA; Cataract, Congenital Nuclear, Autosomal Recessive 3; CATCN3; CRYBB1-RELATED DISORDER; CTRCT17
Parent terms: is a autosomal dominant disease; is a autosomal recessive disease; is a cataract; is a Hereditary Eye Diseases
Evidence codes: IEA electronic annotation

Associated genes (2):
- crybb1.S (crystallin beta B1 S homeolog): implicated via orthology, IEA based on CRYBB1 (Hsa)
- crybb1.L (crystallin beta B1 L homeolog): implicated via orthology, IEA based on CRYBB1 (Hsa)
